Compounds and their targets, Probes & Drugs
Organism: Homo sapiens
Each line gives the genes, then the name.

GRM5 (cellular pActivity 6.75) -> PD179834
GRM5 (cellular pActivity 6.76) -> PD182865
GRM5 (cellular pActivity 6.77) -> PD218057
GRM5 (cellular pActivity 6.82) -> PD228729
GRM5 (cellular pActivity 6.83); GRM1 (allosteric modulator; biochemical pActivity 8.0; cellular pActivity 9.0) -> A-794278
GRM5 (cellular pActivity 6.85) -> PD181605
GRM5 (cellular pActivity 6.85) -> PD182638
GRM5 (cellular pActivity 6.86) -> PD178031
GRM5 (cellular pActivity 6.87) -> ACDPP
GRM5 (cellular pActivity 6.89) -> PD181693
GRM5 (cellular pActivity 6.94) -> PD180762
GRM5 (cellular pActivity 6.95) -> PD242446
GRM5 (cellular pActivity 6.96) -> PD181342
GRM5 (cellular pActivity 7.04) -> PD243512
GRM5 (cellular pActivity 7.05) -> PD182374
GRM5 (cellular pActivity 7.11) -> PD181702
GRM5 (cellular pActivity 7.16) -> PD243663
GRM5 (cellular pActivity 7.17) -> PD179808
GRM5 (cellular pActivity 7.17) -> PD181451
GRM5 (cellular pActivity 7.22) -> PD181302
GRM5 (cellular pActivity 7.24) -> PD217870
GRM5 (cellular pActivity 7.26) -> PD181450
GRM5 (cellular pActivity 7.28) -> PD183154
GRM5 (cellular pActivity 7.3) -> PD176213
GRM5 (cellular pActivity 7.31) -> PD181714
GRM5 (cellular pActivity 7.32) -> PD179821
GRM5 (cellular pActivity 7.33) -> BMT-145027
GRM5 (cellular pActivity 7.34) -> PD176214
GRM5 (cellular pActivity 7.34) -> PD243718
GRM5 (cellular pActivity 7.35) -> PD179428
GRM5 (cellular pActivity 7.42) -> PD179539
GRM5 (cellular pActivity 7.44) -> PD181639
GRM5 (cellular pActivity 7.47) -> PD182367
GRM5 (cellular pActivity 7.47) -> PD241230
GRM5 (cellular pActivity 7.5) -> PD176212
GRM5 (cellular pActivity 7.5) -> PD241699
GRM5 (cellular pActivity 7.5) -> PD242522
GRM5 (cellular pActivity 7.54) -> N-alkylamide derivative 1
GRM5 (cellular pActivity 7.57) -> PD241517
GRM5 (cellular pActivity 7.6) -> PD181651
